Mllt10 (myeloid/lymphoid or mixed-lineage leukemia; translocated to, 10)
Mus musculus, TransmiR v3, ChIP-seq

Level 1: binding at a predicted promoter (2):
- mmu-mir-101c
- mmu-mir-12206

Level 2: binding at a promoter supported by high-throughput data (1):
- mmu-mir-7039
